Organism: Arabidopsis thaliana
Source: Gene Ontology annotations
Aspect: molecular function
Evidence codes: IBA biological aspect of ancestor

Genes annotated directly (1):
- AT3G14890 (phosphoesterase): enables, IBA

GO term: ATP-dependent polydeoxyribonucleotide 5'-hydroxyl-kinase activity
Catalysis of the reaction: ATP + 5'-dephospho-DNA = ADP + 5'-phospho-DNA.
Identifier: GO:0046404
Synonyms: ATP-dependent DNA kinase activity
Parent terms: is a ATP-dependent polynucleotide 5'-hydroxyl-kinase activity
